cntn4
Homo sapiens, Harmonizome dataset GeneRIF Biological Term Annotations

contactin 4. This gene encodes a member of the contactin family of immunoglobulins. Contactins are axon-associated cell adhesion molecules that function in neuronal network formation and plasticity. The encoded protein is a glycosylphosphatidylinositol-anchored neuronal membrane protein that may play a role in the formation of axon connections in the developing nervous system. Deletion or mutation of this gene may play a role in 3p deletion syndrome and autism spectrum disorders. Alternative splicing results in multiple transcript variants. [provided by RefSeq, May 2011] (NCBI Entrez Gene Database, 152330)

Set type: biological term
Association: gene-biological term associations from literature-supported statements describing functions of genes
Measurement: association by literature curation

Genes (3):
CNTN6, CNTN4, CHL1
